# ZNF136 (zinc finger protein 136)

Organism: Homo sapiens
Source: ChEA3 tissue library, breast
Content: genes co-expressed with the factor in samples of this tissue

Co-expressed genes (300):
CCDC198 KB-1980E6.2 FAM133B CARM1LP AC004076.7 RP11-214O14.1 RSL24D1P9 CENPVL1 RP11-141O19.1 NFKBID PIGBOS1 RBMX2P3 RSL24D1P8 LL22NC03-24A12.9 RP11-531F16.3 SLC7A5P1 CRIP1P2 RPSAP75 EI24P1 BNIP3P29 OR7E35P AGPAT4 TUBB8P3 FLG2 RP11-95M15.2
RP11-746P2.3 COPS8P2 CTD-2560C21.1 AP000403.3 PRR23A CRIP1P4 RP11-219H23.1 ADAM24P GOLGA6L11P UBE2V2P2 RP11-444K7.8 SERPINB11 RP11-453D21.1 PRELID3BP11 RP11-25C15.1 RP1-3E10.2 CLEC9A RPL7P28 RP11-520H14.1 PABPC1P10 RP11-170L3.4 EPHB1 TGM4 SRR RPL7P45
RANP9 RPL7AP56 LRRC37A11P CTD-2555K7.1 FABP2 RFXAP ZCWPW2 RP11-158N24.1 UBASH3A MTND1P9 SMG1P5 GARIN4 DYRK1B MYCBP2 RSL24D1P11 OR4H12P BUD31P1 GOLGA6L16P HMGN1P4 EIF4BP4 AC017078.1 PRKG2 AC138517.6 MFRP SNTN
GOLGA8B AC092106.2 APELA INTS6P1 SLC11A2 RPSAP35 RP11-438P9.2 THOC2 DHFR2 RP11-510M2.7 RP11-113A11.1 RP11-831H9.11 SNRPGP4 TSR1 ZNF808 RP11-570G20.1 PBX2P1 RPL23AP94 RSL24D1P3 BRPF1 RPL26P37 UQCRC2P1 FFAR4 SIT1 SMYD5
CTB-47B11.1 RP11-495P10.9 RP11-288H12.3 ZC3H12D RPL12P27 RP11-90E9.1 DIABLO SEPTIN14 RPSAP55 CRYZL1 RFK LDHAP2 ZNF299P CTD-3105H18.18 OR51P1P AGMAT API5P1 PRORY AL022578.1 RP11-74C1.2 NFATC1 XRCC6P3 IGIP CTD-2090I13.3 RP11-698E18.1
AC021016.7 RP11-318G8.2 RP11-94D20.1 RP11-525E9.1 SEC24B CTD-2547L16.3 PABPC1P2 HSPA8P6 TIGIT ITPRIPL1 HERPUD2 AC104978.1 SLC25A26 RPL21P65 CYP7A1 POLN TMIGD2 RP11-45H22.1 DNAAF6 PRR23C RP11-112N23.1 NLGN4Y RP11-443I9.1 LYLDT1 RP11-216N21.2
TPT1P13 NALF1 TBXA2R SPAG4 LIAS PCNX1 CCL16 AC073264.10 TNXA PABPC1P3 PABPC1P4 DNAJB9 ZNF71 ASB18 SFMBT1 CTD-2206N4.4 RPS18P13 ADGRD1 SPMIP7 AC016712.1 RP13-585F24.1 EEF1A1P26 RP11-378J18.6 MATN4 PABPC3
AKR7L ZFPM2 RP11-646I6.3 RP11-848P1.9 ADAMTS17 RIPK1 HPS4 CLEC1A GOLGA8VP PABPC1P9 MDS2 BZW1P2 DMRT1 RP1-164F3.8 CA6 C6orf163 COL6A4P2 CRH MRLN HSP90B2P RSL24D1P1 AC019129.1 CBX3P2 BCL2L14 PAX4
C16orf95 LY6G5B CPO P2RY8 TCF23 MATN1 RP11-147I3.1 CLNK SLC5A5 ZNF470 XRCC6P1 FTLP10 RP11-722G7.1 RP11-674I16.2 RP11-5N19.3 ZNF835 CD5 ANKH RP1-102E24.1 MTND5P21 HNRNPA1P1 CLPX CIART SLC9B1 PLK3
RPSAP51 MTCO1P25 METTL21EP RP11-889L3.1 RPL15P2 NUFIP1P1 AC005363.9 CYP20A1 VWC2 CTD-2012J19.1 TMEM39A PTCD2 RP11-820K3.3 XRCC6P2 AC243945.1 GGA2 GIPR RP11-175P13.3 PRAMEF19 FFAR1 RALGAPA1P1 ZFP37 CTD-3214H19.4 EEF1GP2 AC004158.1
PPM1K AMBRA1 NSRP1 MAK PRDM7 PGDP1 AP4S1 SEC14L6 POGLUT2P1 N4BP2L1 PABPC1P8 SELENOK RP11-266L9.1 FADS6 MYL10 KLHL33 AL353662.1 AC006987.6 RP11-796G6.1 KB-1562D12.3 RP11-524O24.2 ZFP14 TNFRSF9 RP11-111M22.2 EEF1B2P5
HAUS3 ASZ1 NOM1 TCP1P1 FAM151B TLL2 SLC26A8 RPL31P49 THAP6 PCDH11X CTD-2006C1.13 CROCCP3 TUBB2BP1 EIF3LP1 NPFFR1 TRAV19 CFAP221 RPL21P40 COA8 ZNF329 NANOG PCDHGB6 CNOT6 ZNF716 SLFN11
